CHEMBL230686
Homo sapiens, DSigDB

Evidence: Therapeutic Target Database

Inhibitor (10):
ABL1 ABL2 EPHB4 FGFR2 KDR LCK PDGFRB RET SRC YES1
